intermediate stratum of r4BL
Mus musculus (genes given as human orthologs), Harmonizome dataset Allen Brain Atlas Adult Mouse Brain Tissue Gene Expression Profiles

Set type: tissue
Association: gene-tissue associations by differential expression of gene across tissues
Measurement: gene expression by in situ hybridization

High expression (210):
KIF12, SPACA3, ZNF169, RPA2, TGFB1I1, CLIC6, ADAMDEC1, SAP30L, TUBB2A, FLT4, HOXB4, TMIGD1, ARMCX6, MIPOL1, PYCR3, RRAGA, NOL6, POLR3G, PLXNA3, TMPRSS12, NUBP1, ETFBKMT, TMEM62, PLG, EFCAB11,
STAT2, RND3, TPD52L3, ERCC5, CIDEA, SLC4A9, NFASC, GINS4, FKBP11, STK31, TMEM87A, BUD23, CLTA, KRT16, GET3, GSDME, SPMIP9, SMU1, MNAT1, SAMD3, OR51I1, NOL9, ZFAND2A, EXOC2, BCL6B,
LIPH, AP1G2, RNASEH2C, COQ7, YTHDF3, ZDHHC19, KCTD15, CHD9, ANO4, ATPSCKMT, RTN2, HOXD9, EPRS1, KDM2B, HAO1, CDCP2, PLD1, COPE, INA, IFT122, DNAAF11, SLC35A3, ATP8B1, PRR14L, PTCD2,
DIAPH3, ARHGAP35, SAMD11, PYROXD1, REG3A, ACADM, RARS1, BRIX1, RNF113A, SKP2, NDUFAB1, YPEL5, HPN, NDUFB10, TTC9C, GSDMD, CPD, LAMTOR4, ICAM4, RNASEH2A, DIPK1A, UBLCP1, CETN2, ATG2A, GANC,
DNAJC1, TEFM, PPL, FNDC10, LSM4, SYT15, SLC38A2, TICRR, ATAD2B, TXNDC9, UAP1, GATM, MRPL45, NR1D2, EEA1, HSF2BP, LRRC69, GDAP2, FST, AK9, ZZEF1, APMAP, SH2D3C, MRGPRF, CD48,
ARAP3, SURF2, ERICH1, SMG8, APOBEC2, DBX1, SPRTN, SARDH, TEPSIN, NUDT7, NSUN2, CRBN, TBC1D31, IARS2, NDUFB4, PIGQ, PEX14, MMRN2, C10orf88, MRPL12, PHOSPHO1, LMO1, CA1, GPR143, RAB8A,
MAT1A, TATDN1, POMT1, FANCD2OS, TOPBP1, MRPL47, PUDP, RXFP4, PRRT4, LDHC, GFUS, SLC7A2, SLC45A3, HAPLN1, RASGRF1, BLMH, PIGZ, TARS2, USP44, OR4B1, HGSNAT, TMEM252, MTO1, GGA3, MOGS,
C16orf86, CDV3, MPPE1, ATP7B, TMEM216, UBD, ZNF800, HMG20B, TALDO1, MRPL18, EID3, PRAM1, REL, ERAL1, ACTA1, TTF2, ENTPD3, SDR39U1, SMURF1, PRELID3B, CLEC4A, AMER1, RETSAT, TGM1, CASP14,
ARL1, AKAP10, MITD1, PLP1, ZNF780A, TRIM7, DDX59, STYXL1, MAP1A, CHRNA1

Low expression (285):
MRGPRX4, SH3BP2, UNC5D, MEIOC, ALOX12B, OSR2, LOC152586, FAM110D, SLC46A2, FSHR, C8G, NCCRP1, C8orf76, GPR35, NPFF, DEFB116, RAD51C, FOXG1, RFX6, SH2D6, VWDE, CFAP96, HS1BP3, AQP2, DNAJB13,
CYP3A7, ZNF551, TMPRSS11E, MTARC2, SPAM1, TNS3, OR4K2, TMOD4, NPAS2, NDP, SLC22A16, ZNF865, MGST2, BSX, CXCR1, PKNOX2, GPR20, SLC22A6, ADAMTS20, ADAMTSL1, CLDN19, PDZRN3, NSMCE4A, KIF4A, MRO,
PIWIL4, E2F5, OR1Q1, PGK2, NMU, HIF3A, LRRC8B, CHP2, RS1, GLDC, OR5J2, PATE2, FZD3, LPAR5, ZBTB37, MYH13, LRRC38, PDLIM5, TNFRSF18, OR10J5, CNOT8, GLG1, PCDHGA10, TROAP, BRD2,
B4GALT4, OR6B1, TCEANC, SLC9A3, P2RY6, COL8A2, DIPK1C, KCNG3, KPTN, SIX5, DBX2, ZBTB44, FMN1, OR1L6, CPNE2, NSL1, SPHK2, CD300LB, SLC38A11, DLX4, DDX6, BMP2, IRF5, PLA2G4F, ARGLU1,
FRMD6, MERTK, SERP2, CYRIA, H2AC15, NADK, TICAM1, SLC35D4, SERPINB2, KLHL41, AP1S3, CDH15, FER1L5, CCDC177, ARL4A, SNX33, MARVELD1, TERB1, ITGAL, SEMA4C, C16orf96, TSLIG2, PCDHGB3, ARL13A, TIGD5,
SYT16, HIC1, SNRNP40, TMEM114, STKLD1, GKN2, ALAS2, SLC39A8, RASAL3, ARID5A, PAQR6, CCDC63, RNF169, CRY1, ATP7A, FKBP10, AP5B1, L3MBTL3, IL21R, MAN1C1, ITLN1, TDRD5, ARMC10, ITGB2, THBS4,
AMN1, OR13A1, NDST1, COQ4, BMP2K, MBD2, SLC36A2, TAS2R31, TRPC7, CTRB2, GCM2, LMTK3, SLC66A1, ARL15, FAP, GCFC2, EFCAB9, SUSD5, SEC61A1, KAT2A, TNFAIP2, FOXC1, ADAP2, C1QTNF9B, KL,
C1QTNF3, AP3D1, DLC1, MTRF1L, TFCP2L1, TAC1, LOC102288414, RGR, SIPA1L1, SLC13A2, PRSS33, OSGEP, CD84, OR2T6, THEMIS, PLA2R1, GLCE, HPS1, SUSD6, POLQ, C5, IL18, GOLGA2, ZC3H6, KDM6A,
NR3C1, ZNF778, RTP2, JADE3, REG3G, SYT8, GATA5, PTH, CD53, ATF5, NOC4L, TOM1L1, OPN4, IL17RA, LOXL4, UNK, EFNA2, UNC5C, RHBG, PDX1, ACTRT3, ST14, TUBAL3, ALG3, QSOX2,
LYRM9, SGIP1, GARIN5B, ADAM18, UCHL5, CBLC, KCNF1, C17orf75, SPACA1, AUTS2, DPPA2, MAPK4, ZNF697, FREM2, RAB8B, BRDT, PMCH, CXCL10, BAZ1A, LAMC2, SLMAP, NUMBL, AMPD1, DPT, GAL3ST3,
RBM44, LAMP3, APH1B, PRELID2, SELENON, GPA33, KMT2C, NFYA, APOBEC4, FIRRM, GUF1, QRFP, FAM217B, CHST11, SASH3, MEI4, DRD1, PCDHGA1, CRHR2, GBX1, ERBIN, SMPD3, NWD2, RASL11A, YPEL1,
XRN2, PCDHGA5, ACSS1, STUM, RNFT1, HPSE, TMEM263, IL17RE, ZNF286A, ALPK1
